Phenotype: Aplasia/Hypoplasia of the phalanges of the hand
Species: Homo sapiens
Database: Human Phenotype Ontology gene annotations
Description: Small or missing phalangeal bones of the fingers of the hand.
Identifier: HP:0009767
Synonyms: Aplastic/hypoplastic phalanges; Aplastic/hypoplastic phalanges of the hand; Hypoplastic/absent phalanges
Parent terms: is a Abnormal finger phalanx morphology
Child terms with annotated genes: Aphalangy of the hands (1); Aplasia/Hypoplasia of the phalanges of the 5th finger (35); Aplasia/Hypoplasia of the phalanges of the 4th finger (6); Aplasia/Hypoplasia of the phalanges of the 3rd finger (6); Aplasia/Hypoplasia of the phalanges of the 2nd finger (18); Aplasia/Hypoplasia of the phalanges of the thumb (49); Aplasia of the phalanges of the hand (25); Short phalanx of finger (207); Aplasia/Hypoplasia of the distal phalanges of the hand (130); Aplasia/Hypoplasia of the middle phalanges of the hand (64); Aplasia/Hypoplasia of the proximal phalanges of the hand (15)

Genes with this phenotype in their diseases (4):
- PIGL (phosphatidylinositol glycan anchor biosynthesis class L): CHIME syndrome (ORPHA:3474, frequent)
- FRAS1 (Fraser extracellular matrix complex subunit 1): Fraser syndrome 1 (OMIM:219000)
- WNT7A (Wnt family member 7A): phocomelia, Schinzel type (OMIM:276820, frequent); Fuhrmann syndrome (OMIM:228930)
- TP63 (tumor protein p63): split hand-foot malformation 4 (OMIM:605289)

Further genes annotated to more specific terms (238):
ABCC9, ACP5, ACTL6B, ACVR1, ADAMTS2, ALG6, ANAPC1, ARHGAP31, ARID1A, ARID1B, ARID2, ARSL, ASCC3, ATP6V1B2, BCR, BGN, BHLHA9, BMP2, BMP4, BMPR1B, BNIP1, BRD4, BRF1, BUD13, CANT1,
CBFB, CCDC22, CDH11, CHST11, CHST3, CHUK, CLCN7, CNOT1, COG4, COL10A1, COL11A2, COL2A1, COMP, CRIPT, CRKL, CWC27, DDR2, DLK1, DLL4, DNA2, DNMT3A, DOCK6, DPYS, DVL1, DVL3,
DYM, DYNC2LI1, EDA, EDA2R, EIF2AK3, EIF4A3, EOGT, ERF, ERI1, EVC, EVC2, EXTL3, FANCD2, FANCI, FBN1, FGFR1, FGFR2, FGFR3, FIG4, FLNA, FLNB, FN1, FTSJ1, FZD2, GDF5,
GeneID:105259599, GGCX, GJA1, GJA5, GJA8, GLI1, GLI3, GMNN, GNAS, GNB2, GNPNAT1, GPC3, GPC4, GPX4, HDAC4, HDAC8, HHAT, HNRNPR, HOXA13, HOXD13, IDH1, IFT122, IFT140, IFT43, IFT52,
IFT57, IGF2, IHH, IL11RA, INPPL1, INTU, JAG1, KAT6B, KCNH1, KCNJ2, KCNJ8, KCNN3, KDM5C, KDM6A, KIF15, KMT2A, KMT2D, KNSTRN, LAMA5, LBR, LEF1, LIFR, LMBR1, LMNA, LONP1,
MAP3K7, MAPK1, MAU2, MBD5, MCTP2, MECOM, MED16, MEG3, MEGF8, MGP, MIA3, MIR17HG, MTOR, MYCN, NFIX, NHS, NIN, NIPBL, NOG, NOTCH1, NOTCH2, NPR2, NSDHL, NXN, PCNT,
PCYT1A, PDE3A, PDE4D, PDGFRB, PGAP2, PGAP3, PHF6, PIEZO2, PIGB, PIGF, PIGN, PIGO, PIGS, PIGV, PIGW, PIGY, PIK3CD, POC1A, POLA1, POR, PORCN, PRKACA, PRKACB, PRKAR1A, PRKG2,
PRMT7, PTBP1, PTCH1, PTDSS1, PTH1R, PTHLH, PUF60, PUM1, RAB23, RAB33B, RAB3GAP2, RAD21, RAI1, RBBP8, RBM8A, RBPJ, RECQL4, RIPK4, RMP64, ROBO1, ROR2, RPS6KA3, RTL1, RUNX2, SALL4,
SETBP1, SF3B4, SH3PXD2B, SHH, SLC25A24, SLC26A2, SLC39A13, SMARCA2, SMARCB1, SMARCE1, SMC1A, SMC3, SOX11, SOX9, SRCAP, STAMBP, TBC1D24, TBX3, TBX5, TFAP2B, TGFBR2, TOP2B, TRIO, TRIP11, TRPS1,
TRPV4, TWIST1, VAC14, VKORC1, VPS35L, WDR19, WDR35, WNT5A, XRCC2, XYLT1, ZBTB20, ZMPSTE24, ZRSR2
